microRNA set: Radil
Species: Mus musculus
Database: miEAA, NPInter mature

microRNAs (5):
- mmu-miR-362-5p
- mmu-miR-153-3p
- mmu-miR-329-3p
- mmu-miR-1197-3p
- mmu-miR-296-5p
